# pharyngeal arch 3-7 skeleton (part 1 of 2)

Organism: Danio rerio
Source: Alliance of Genome Resources curated wild-type expression
Aspect: zebrafish anatomy

Skeletal and cartilaginous elements of the gill arches; the last five of the set of seven pharyngeal arches; the numbering system can be confusing; generally branchial arch #1 is the first gill arch, or the third pharyngeal arch, but some authors do not follow this convention.

Genes expressed here (661):
- abcc4: (Pharyngula:Prim-25, RNA in situ); (Segmentation:26+ somites, RNA in situ); 5 more
- ackr3b (atypical chemokine receptor 3b): (Pharyngula:Prim-5, RNA in situ); (Segmentation:14-19 somites, RNA in situ); 6 more
- aclya: (Segmentation:20-25 somites, RNA in situ); (Segmentation:26+ somites, RNA in situ); 1 more
- acp5a: (Larval:Days 7-13, expression assay) PMID:16458082
- adi1: (Segmentation:20-25 somites, RNA in situ); (Pharyngula:Prim-25, RNA in situ); 5 more
- adka: (Pharyngula:Prim-25, RNA in situ); (Larval:Day 5, RNA in situ); 1 more
- ahcy: (Pharyngula:Prim-25, RNA in situ); (Pharyngula:Prim-15, RNA in situ)
- aif1l: (Pharyngula:High-pec, RNA in situ); (Hatching:Long-pec, RNA in situ)
- aimp2: (Pharyngula:Prim-25, RNA in situ); (Pharyngula:Prim-15, RNA in situ)
- akip1: (Pharyngula:Prim-15, RNA in situ); (Pharyngula:Prim-25, RNA in situ); 2 more
- akt2l: (Pharyngula:Prim-15, RNA in situ); (Pharyngula:Prim-25, RNA in situ)
- alcama: (Segmentation:26+ somites, RNA in situ); (Pharyngula:Prim-15, RNA in situ); 5 more
- alcamb: (Larval:Day 5, RNA in situ); (Larval:Protruding-mouth, RNA in situ); 2 more
- aldh18a1: (Hatching:Long-pec, RNA in situ); (Larval:Protruding-mouth, RNA in situ); 2 more
- aldh1a2: (Hatching:Long-pec, RNA in situ) PMID:12050134; (Pharyngula:Prim-5, RNA in situ) PMID:15680360; 1 more
- aldh2.2: (Hatching:Long-pec, RNA in situ); (Pharyngula:High-pec, RNA in situ)
- aldh6a1: (Hatching:Long-pec, RNA in situ); (Pharyngula:Prim-25, RNA in situ); 2 more
- aldh7a1: (Hatching:Long-pec, RNA in situ); (Pharyngula:Prim-25, RNA in situ); 2 more
- alpi.1: (Pharyngula:High-pec, RNA in situ); (Hatching:Long-pec, RNA in situ)
- angptl2b: (Segmentation:26+ somites, RNA in situ) PMID:15939380
- angptl7: (Pharyngula:High-pec, RNA in situ); (Hatching:Long-pec, RNA in situ)
- ankdd1b: (Larval:Protruding-mouth, RNA in situ)
- anp32b: (Hatching:Long-pec, RNA in situ); (Pharyngula:Prim-15, RNA in situ); 5 more
- anxa11a: (Hatching:Long-pec, RNA in situ); (Pharyngula:High-pec, RNA in situ)
- anxa11b: (Pharyngula:Prim-5, RNA in situ); (Pharyngula:Prim-25, RNA in situ); 5 more
- ap3m1: (Hatching:Long-pec, RNA in situ); (Pharyngula:High-pec, RNA in situ)
- arcn1b: (Pharyngula:High-pec, RNA in situ); (Hatching:Long-pec, RNA in situ)
- arhgef1: (Pharyngula:Prim-5, RNA in situ); (Pharyngula:Prim-25, RNA in situ); 5 more
- arhgef2a: (Pharyngula:Prim-25, RNA in situ); (Pharyngula:High-pec, RNA in situ); 2 more
- arl4ab: (Hatching:Long-pec, RNA in situ); (Pharyngula:High-pec, RNA in situ); 6 more
- armc1l: (Pharyngula:High-pec, RNA in situ); (Pharyngula:Prim-25, RNA in situ); 2 more
- arpc1b: (Pharyngula:Prim-25, RNA in situ); (Pharyngula:High-pec, RNA in situ); 2 more
- asph: (Pharyngula:Prim-25, RNA in situ); (Pharyngula:High-pec, RNA in situ); 2 more
- atp1a1a.1: (Pharyngula:Prim-15, RNA in situ); (Pharyngula:Prim-25, RNA in situ)
- atp1a2a: (Hatching:Long-pec, RNA in situ); (Pharyngula:Prim-25, RNA in situ); 2 more
- atp1b1a: (Pharyngula:Prim-15, RNA in situ); (Pharyngula:Prim-25, RNA in situ); 3 more
- atp1b2b: (Pharyngula:Prim-15, RNA in situ); (Pharyngula:Prim-25, RNA in situ)
- atp2a1: (Larval:Day 5, RNA in situ)
- axin2: (Segmentation:26+ somites, RNA in situ); (Pharyngula:Prim-5, RNA in situ); 5 more
- b3gnt7: (Pharyngula:High-pec, RNA in situ); (Hatching:Long-pec, RNA in situ)
- bambia: (Pharyngula:Prim-5, RNA in situ); (Pharyngula:Prim-25, RNA in situ); 3 more
- bglap: (Juvenile:Days 30-44, immunohistochemistry) PMID:16458082; (Larval:Days 21-29, RNA in situ) PMID:16458082; 1 more
- bicra: (Pharyngula:Prim-15, RNA in situ); (Pharyngula:Prim-25, RNA in situ); 3 more
- bmp2b: (Pharyngula:Prim-15, RNA in situ); (Pharyngula:Prim-25, RNA in situ)
- bmp5: (Segmentation:14-19 somites, RNA in situ)
- brd2a: (Hatching:Pec-fin, RNA in situ) PMID:18402692
- brd2b: (Hatching:Pec-fin, RNA in situ) PMID:18402692
- brd8b: (Hatching:Long-pec, RNA in situ); (Pharyngula:High-pec, RNA in situ); 2 more
- brf1a (BRF1 general transcription factor IIIB subunit a): (Pharyngula:Prim-15, RNA in situ); (Pharyngula:High-pec, RNA in situ); 2 more
- btg3: (Segmentation:26+ somites, RNA in situ); (Pharyngula:Prim-25, RNA in situ); 3 more
- bysl (bystin like): (Pharyngula:Prim-5, RNA in situ); (Pharyngula:Prim-25, RNA in situ); 3 more
- c1qbp: (Pharyngula:High-pec, RNA in situ); (Segmentation:26+ somites, RNA in situ); 6 more
- c6.1: (Segmentation:26+ somites, RNA in situ); (Pharyngula:High-pec, RNA in situ); 5 more
- cad: (Segmentation:26+ somites, RNA in situ); (Segmentation:20-25 somites, RNA in situ); 5 more
- calb2a: (Larval:Day 5, RNA in situ)
- calb2b: (Larval:Protruding-mouth, RNA in situ) PMID:28396290
- calub: (Pharyngula:High-pec, RNA in situ); (Pharyngula:Prim-15, RNA in situ); 2 more
- capn1: (Pharyngula:High-pec, RNA in situ); (Pharyngula:Prim-15, RNA in situ); 2 more
- capns1b: (Pharyngula:High-pec, RNA in situ); (Hatching:Long-pec, RNA in situ)
- cavin1b (caveolae associated protein 1b): (Larval:Protruding-mouth, RNA in situ) PMID:18191225
- cbsb: (Segmentation:20-25 somites, RNA in situ); (Pharyngula:High-pec, RNA in situ); 5 more
- ccna2: (Pharyngula:Prim-15, RNA in situ); (Pharyngula:Prim-25, RNA in situ)
- ccnb1: (Hatching:Long-pec, RNA in situ); (Pharyngula:High-pec, RNA in situ); 1 more
- ccnb2: (Hatching:Long-pec, RNA in situ); (Pharyngula:High-pec, RNA in situ)
- ccnd1: (Pharyngula:Prim-25, RNA in situ); (Hatching:Long-pec, RNA in situ); 2 more
- ccnf: (Pharyngula:High-pec, RNA in situ); (Pharyngula:Prim-25, RNA in situ); 2 more
- cct5: (Larval:Day 5, RNA in situ)
- cd34: (Pharyngula:Prim-15, RNA in situ); (Hatching:Long-pec, RNA in situ); 5 more
- cd99l2: (Pharyngula:Prim-5, RNA in situ); (Segmentation:20-25 somites, RNA in situ); 1 more
- cdca7a: (Hatching:Long-pec, RNA in situ); (Pharyngula:High-pec, RNA in situ); 5 more
- cdk2: (Pharyngula:Prim-25, RNA in situ); (Pharyngula:Prim-15, RNA in situ)
- cdon: (Segmentation:20-25 somites, RNA in situ); (Pharyngula:Prim-5, RNA in situ); 5 more
- cebpa: (Hatching:Long-pec, RNA in situ); (Pharyngula:High-pec, RNA in situ)
- cercam: (Hatching:Long-pec, RNA in situ); (Pharyngula:High-pec, RNA in situ)
- cfl1 (cofilin 1): (Hatching:Long-pec, RNA in situ); (Pharyngula:Prim-25, RNA in situ)
- cfl1l: (Pharyngula:High-pec, RNA in situ); (Segmentation:26+ somites, RNA in situ); 5 more
- chaf1a: (Pharyngula:Prim-25, RNA in situ); (Hatching:Long-pec, RNA in situ); 2 more
- chchd10: (Segmentation:20-25 somites, RNA in situ); (Pharyngula:Prim-25, RNA in situ); 5 more
- cilp: (Pharyngula:Prim-5, RNA in situ); (Pharyngula:Prim-15, RNA in situ); 5 more
- cirbpa: (Larval:Day 5, RNA in situ)
- cited4b (Cbp/p300 interacting transactivator with ED-rich tail 4b): (Segmentation:20-25 somites, RNA in situ); (Pharyngula:Prim-5, RNA in situ); 2 more
- cldne: (Larval:Day 5, RNA in situ)
- clic4: (Pharyngula:Prim-25, RNA in situ); (Pharyngula:High-pec, RNA in situ); 2 more
- clstn1: (Segmentation:20-25 somites, RNA in situ); (Pharyngula:Prim-5, RNA in situ); 1 more
- cnbpa: (Segmentation:26+ somites, RNA in situ); (Pharyngula:High-pec, RNA in situ); 5 more
- cnn3a: (Hatching:Long-pec, RNA in situ); (Pharyngula:Prim-25, RNA in situ); 2 more
- cnp: (Segmentation:26+ somites, RNA in situ); (Segmentation:20-25 somites, RNA in situ); 3 more
- cntfr: (Hatching:Long-pec, RNA in situ); (Pharyngula:High-pec, RNA in situ)
- col14a1a: (Pharyngula:High-pec, RNA in situ); (Pharyngula:Prim-25, RNA in situ); 2 more
- col15a1a: (Pharyngula:Prim-15, RNA in situ); (Pharyngula:Prim-25, RNA in situ); 2 more
- col15a1b: (Pharyngula:Prim-15, RNA in situ); (Pharyngula:Prim-25, RNA in situ)
- col18a1a: (Hatching:Long-pec, RNA in situ); (Pharyngula:High-pec, RNA in situ)
- col1a2: (Pharyngula:Prim-5, RNA in situ); (Pharyngula:Prim-25, RNA in situ); 3 more
- col27a1a: (Pharyngula:Prim-15, RNA in situ); (Pharyngula:Prim-25, RNA in situ)
- col5a2a: (Pharyngula:Prim-25, RNA in situ); (Hatching:Long-pec, RNA in situ); 1 more
- col6a4a: (Pharyngula:High-pec, RNA in situ); (Pharyngula:Prim-15, RNA in situ); 2 more
- col7a1l: (Pharyngula:High-pec, RNA in situ); (Hatching:Long-pec, RNA in situ)
- col8a1a: (Hatching:Long-pec, RNA in situ)
- col9a2: (Pharyngula:High-pec, RNA in situ); (Hatching:Long-pec, RNA in situ); 2 more
- colec12: (Hatching:Long-pec, RNA in situ); (Pharyngula:High-pec, RNA in situ); 2 more
- copb2: (Hatching:Long-pec, RNA in situ); (Pharyngula:High-pec, RNA in situ)
- copg2: (Segmentation:20-25 somites, RNA in situ); (Pharyngula:Prim-5, RNA in situ); 3 more
- coro1ca: (Hatching:Long-pec, RNA in situ); (Pharyngula:High-pec, RNA in situ); 1 more
- cox4i2: (Segmentation:20-25 somites, RNA in situ); (Segmentation:26+ somites, RNA in situ); 3 more
- cpn1: (Pharyngula:Prim-25, RNA in situ); (Pharyngula:Prim-15, RNA in situ)
- cpsf6: (Hatching:Long-pec, RNA in situ); (Larval:Day 5, RNA in situ); 1 more
- crabp2a: (Pharyngula:High-pec, RNA in situ); (Pharyngula:Prim-15, RNA in situ); 7 more
- crabp2b: (Pharyngula:Prim-25, RNA in situ) PMID:15661643; (Pharyngula:Prim-25, RNA in situ); 4 more
- crispld1b: (Pharyngula:Prim-25, RNA in situ); (Pharyngula:Prim-15, RNA in situ)
- cst14a.2: (Pharyngula:High-pec, RNA in situ); (Hatching:Long-pec, RNA in situ)
- ctcf: (Hatching:Long-pec, RNA in situ) PMID:16647825
- ctps1a: (Segmentation:14-19 somites, RNA in situ); (Pharyngula:Prim-5, RNA in situ); 6 more
- cxcr4a: (Pharyngula:Prim-25, RNA in situ); (Pharyngula:Prim-15, RNA in situ); 5 more
- cxcr4b: (Segmentation:20-25 somites, RNA in situ); (Pharyngula:Prim-25, RNA in situ); 5 more
- cyp26a1: (Pharyngula:Prim-5, RNA in situ) PMID:15680360; (Pharyngula:Prim-5, RNA in situ); 7 more
- cyp26b1: (Pharyngula:Prim-15, RNA in situ) PMID:15661642; (Hatching:Long-pec, RNA in situ) PMID:15661642; 1 more
- cyp4t8: (Hatching:Long-pec, RNA in situ); (Pharyngula:High-pec, RNA in situ)
- cyria: (Segmentation:20-25 somites, RNA in situ); (Pharyngula:Prim-25, RNA in situ); 5 more
- cyriba: (Hatching:Long-pec, RNA in situ); (Segmentation:14-19 somites, RNA in situ); 6 more
- cyyr1: (Larval:Day 5, RNA in situ); (Pharyngula:Prim-25, RNA in situ); 2 more
- dap3 (death associated protein 3): (Pharyngula:High-pec, RNA in situ); (Pharyngula:Prim-25, RNA in situ); 2 more
- dcun1d2a: (Pharyngula:High-pec, RNA in situ); (Hatching:Long-pec, RNA in situ)
- ddx18: (Pharyngula:Prim-25, RNA in situ); (Pharyngula:High-pec, RNA in situ); 5 more
- ddx21: (Pharyngula:Prim-15, RNA in situ); (Segmentation:20-25 somites, RNA in situ); 3 more
- ddx27: (Pharyngula:High-pec, RNA in situ); (Segmentation:26+ somites, RNA in situ); 3 more
- depdc1: (Pharyngula:High-pec, RNA in situ); (Pharyngula:Prim-15, RNA in situ); 5 more
- dhfr: (Pharyngula:High-pec, RNA in situ); (Pharyngula:Prim-25, RNA in situ); 2 more
- dhrs9: (Pharyngula:Prim-25, RNA in situ) PMID:15967793; (Pharyngula:Prim-5, RNA in situ) PMID:15967793
- dldh: (Pharyngula:Prim-15, RNA in situ); (Pharyngula:Prim-25, RNA in situ)
- dlgap5: (Hatching:Long-pec, RNA in situ); (Pharyngula:High-pec, RNA in situ)
- dlst: (Pharyngula:Prim-25, RNA in situ); (Hatching:Long-pec, RNA in situ); 2 more
- dlx2a: (Pharyngula:Prim-25, RNA in situ) PMID:16396911; (Pharyngula:Prim-5, RNA in situ) PMID:15550380; 5 more
- dmrt2b: (Pharyngula:Prim-5, RNA in situ) PMID:18358846; (Pharyngula:Prim-15, RNA in situ) PMID:18358846; 1 more
- dnajc3a: (Pharyngula:High-pec, RNA in situ); (Hatching:Long-pec, RNA in situ)
- dnase1l4.1: (Pharyngula:High-pec, RNA in situ); (Hatching:Long-pec, RNA in situ)
- dnmt1: (Segmentation:20-25 somites, RNA in situ); (Pharyngula:Prim-15, RNA in situ); 5 more
- dnmt3bb.1: (Hatching:Long-pec, RNA in situ); (Pharyngula:High-pec, RNA in situ); 2 more
- dnttip2: (Hatching:Long-pec, RNA in situ); (Segmentation:26+ somites, RNA in situ); 5 more
- drd4-rs: (Hatching:Long-pec, RNA in situ) PMID:16764679
- drd4b (dopamine receptor D4b): (Hatching:Long-pec, RNA in situ) PMID:16764679; (Pharyngula:Prim-25, RNA in situ) PMID:16764679
- dtl: (Pharyngula:Prim-25, RNA in situ); (Pharyngula:Prim-15, RNA in situ)
- dusp4: (Segmentation:26+ somites, RNA in situ); (Segmentation:20-25 somites, RNA in situ); 1 more
- dut: (Pharyngula:Prim-15, RNA in situ); (Hatching:Long-pec, RNA in situ); 2 more
- eef1a1l1: (Larval:Protruding-mouth, RNA in situ); (Larval:Day 5, RNA in situ)
- efna5a: (Segmentation:14-19 somites, RNA in situ); (Pharyngula:Prim-25, RNA in situ); 4 more
- egfl6 (EGF like domain multiple 6): (Segmentation:20-25 somites, RNA in situ); (Segmentation:26+ somites, RNA in situ); 1 more
- eif2s1b: (Pharyngula:Prim-25, RNA in situ); (Pharyngula:Prim-15, RNA in situ)
- eif3i: (Pharyngula:Prim-25, RNA in situ); (Hatching:Long-pec, RNA in situ)
- eif3ja: (Pharyngula:Prim-25, RNA in situ); (Pharyngula:Prim-5, RNA in situ); 5 more
- eif4a2: (Segmentation:26+ somites, RNA in situ); (Pharyngula:Prim-5, RNA in situ); 1 more
- eif4ebp3l (eukaryotic translation initiation factor 4E binding protein 3, like): (Pharyngula:Prim-25, RNA in situ); (Segmentation:20-25 somites, RNA in situ); 5 more
- eif4g1b: (Larval:Protruding-mouth, RNA in situ); (Larval:Day 5, RNA in situ); 2 more
- eif6: (Hatching:Long-pec, RNA in situ); (Pharyngula:High-pec, RNA in situ)
- elmo3: (Pharyngula:High-pec, RNA in situ); (Hatching:Long-pec, RNA in situ)
- emilin3a: (Hatching:Long-pec, RNA in situ) PMID:18095348
- emilin3b: (Hatching:Long-pec, RNA in situ) PMID:18095348
- enpp6: (Pharyngula:High-pec, RNA in situ); (Hatching:Long-pec, RNA in situ)
- entpd1: (Pharyngula:Prim-15, RNA in situ); (Hatching:Long-pec, RNA in situ); 2 more
- epas1b: (Larval:Day 5, RNA in situ); (Larval:Protruding-mouth, RNA in situ)
- epcam: (Pharyngula:Prim-25, RNA in situ); (Pharyngula:Prim-15, RNA in situ)
- ephb3a: (Pharyngula:Prim-5, RNA in situ); (Pharyngula:Prim-25, RNA in situ); 3 more
- ephb4a: (Segmentation:14-19 somites, RNA in situ); (Pharyngula:Prim-5, RNA in situ); 6 more
- ephb4b (eph receptor B4b): (Pharyngula:Prim-15, RNA in situ); (Pharyngula:Prim-5, RNA in situ); 5 more
- epoa: (Hatching:Long-pec, RNA in situ) PMID:17706649; (Hatching:Pec-fin, RNA in situ) PMID:17706649; 7 more
- etfa: (Pharyngula:Prim-25, RNA in situ); (Pharyngula:Prim-15, RNA in situ)
- ets1: (Pharyngula:Prim-15, RNA in situ); (Pharyngula:Prim-25, RNA in situ)
- etsrp: (Pharyngula:Prim-25, RNA in situ)
- etv5a: (Pharyngula:High-pec, RNA in situ); (Segmentation:14-19 somites, RNA in situ); 6 more
- etv5b: (Segmentation:20-25 somites, RNA in situ); (Pharyngula:Prim-5, RNA in situ); 6 more
- eve1: (Hatching:Long-pec, RNA in situ); (Pharyngula:High-pec, RNA in situ)
- evplb (envoplakin b): (Larval:Day 5, RNA in situ); (Larval:Protruding-mouth, RNA in situ)
- exosc4: (Pharyngula:Prim-25, RNA in situ); (Pharyngula:Prim-5, RNA in situ); 5 more
- eya4: (Larval:Protruding-mouth, RNA in situ) PMID:15735644
- ezh2: (Pharyngula:Prim-15, RNA in situ); (Pharyngula:High-pec, RNA in situ); 2 more
- f10: (Pharyngula:High-pec, RNA in situ); (Hatching:Long-pec, RNA in situ); 2 more
- fabp3: (Pharyngula:Prim-5, RNA in situ); (Segmentation:26+ somites, RNA in situ); 4 more
- fabp7a (fatty acid binding protein 7, brain, a): (Pharyngula:Prim-15, RNA in situ); (Pharyngula:Prim-25, RNA in situ); 4 more
- fah: (Hatching:Long-pec, RNA in situ); (Larval:Day 5, RNA in situ); 3 more
- farsb: (Segmentation:26+ somites, RNA in situ); (Pharyngula:Prim-15, RNA in situ); 3 more
- fat1a: (Hatching:Long-pec, RNA in situ) PMID:15749076; (Larval:Day 4, RNA in situ) PMID:15749076; 1 more
- fbl: (Hatching:Long-pec, RNA in situ); (Segmentation:26+ somites, RNA in situ); 5 more
- fen1: (Pharyngula:Prim-15, RNA in situ); (Pharyngula:High-pec, RNA in situ); 2 more
- fgf17: (Segmentation:14-19 somites, RNA in situ); (Pharyngula:Prim-5, RNA in situ); 6 more
- fgf3: (Pharyngula:Prim-5, RNA in situ)
- fgf8a: (Hatching:Long-pec, RNA in situ); (Segmentation:20-25 somites, RNA in situ); 5 more
- fgfr1a: (Pharyngula:Prim-15, RNA in situ); (Pharyngula:High-pec, RNA in situ); 2 more
- fgfrl1a (fibroblast growth factor receptor like 1a): (Pharyngula:Prim-15, RNA in situ); (Segmentation:26+ somites, RNA in situ); 5 more
- fhl1b (four and a half LIM domains 1b): (Pharyngula:High-pec, RNA in situ); (Hatching:Long-pec, RNA in situ)
- fkbp10b: (Pharyngula:Prim-15, RNA in situ); (Pharyngula:Prim-25, RNA in situ)
- fkbp3: (Pharyngula:Prim-15, RNA in situ); (Pharyngula:Prim-25, RNA in situ)
- fli1: (Segmentation:20-25 somites, RNA in situ); (Segmentation:26+ somites, RNA in situ); 4 more
- flot1b: (Pharyngula:Prim-5, RNA in situ); (Segmentation:20-25 somites, RNA in situ); 6 more
- flot2a: (Pharyngula:High-pec, RNA in situ); (Pharyngula:Prim-25, RNA in situ); 2 more
- fn1a (fibronectin 1a): (Larval:Protruding-mouth, RNA in situ); (Larval:Day 5, RNA in situ)
- fnbp1l: (Pharyngula:High-pec, RNA in situ); (Hatching:Long-pec, RNA in situ)
- foxc1a: (Pharyngula:High-pec, RNA in situ); (Pharyngula:Prim-25, RNA in situ); 5 more
- foxi1: (Pharyngula:Prim-15, RNA in situ); (Hatching:Long-pec, RNA in situ); 5 more
- foxn1: (Larval:Protruding-mouth, RNA in situ) PMID:16888008
- foxp1b (forkhead box P1b): (Hatching:Long-pec, RNA in situ) PMID:17876603; (Larval:Day 5, RNA in situ) PMID:17876603; 3 more
- frem3: (Hatching:Long-pec, RNA in situ); (Pharyngula:Prim-15, RNA in situ); 5 more
- frzb: (Pharyngula:High-pec, RNA in situ); (Hatching:Long-pec, RNA in situ)
- fscn1a (fascin actin-bundling protein 1a): (Hatching:Long-pec, RNA in situ); (Pharyngula:High-pec, RNA in situ)
- fsta (follistatin a): (Pharyngula:Prim-25, RNA in situ); (Pharyngula:High-pec, RNA in situ); 5 more
- fstl1a: (Pharyngula:Prim-25, RNA in situ) PMID:16890217
- fstl1b: (Larval:Protruding-mouth, RNA in situ); (Hatching:Long-pec, RNA in situ) PMID:16890217; 2 more
- ftsj3: (Pharyngula:High-pec, RNA in situ); (Pharyngula:Prim-15, RNA in situ); 5 more
- fzd2: (Pharyngula:High-pec, RNA in situ); (Hatching:Long-pec, RNA in situ); 2 more
- fzd7b: (Segmentation:14-19 somites, RNA in situ); (Pharyngula:Prim-25, RNA in situ); 3 more
- fzd8a: (Hatching:Long-pec, RNA in situ); (Pharyngula:Prim-25, RNA in situ); 6 more
- g2e3: (Pharyngula:Prim-25, RNA in situ); (Pharyngula:Prim-15, RNA in situ); 2 more
- gata3: (Pharyngula:Prim-5, RNA in situ); (Pharyngula:High-pec, RNA in situ); 5 more
- gcm2: (Larval:Protruding-mouth, RNA in situ) PMID:15581882; (Larval:Protruding-mouth, RNA in situ) PMID:16888008; 4 more
- gdf10a: (Segmentation:26+ somites, RNA in situ); (Pharyngula:Prim-5, RNA in situ); 3 more
- gdf6a: (Hatching:Long-pec, RNA in situ); (Pharyngula:High-pec, RNA in situ); 2 more
- ggcx (gamma-glutamyl carboxylase): (Pharyngula:Prim-25, RNA in situ); (Pharyngula:High-pec, RNA in situ); 2 more
- gipc2: (Pharyngula:Prim-15, RNA in situ); (Pharyngula:Prim-5, RNA in situ); 3 more
- gjc4b: (Pharyngula:Prim-15, RNA in situ); (Hatching:Long-pec, RNA in situ); 2 more
- glula: (Pharyngula:Prim-5, RNA in situ); (Segmentation:26+ somites, RNA in situ); 1 more
- glulb: (Larval:Day 5, RNA in situ)
- gmnn: (Segmentation:20-25 somites, RNA in situ); (Pharyngula:High-pec, RNA in situ); 5 more
- gnb1a (G protein subunit beta 1a): (Larval:Day 5, RNA in situ); (Larval:Protruding-mouth, RNA in situ)
- gpc1b: (Pharyngula:Prim-15, RNA in situ); (Segmentation:20-25 somites, RNA in situ); 3 more
- gpx4b: (Pharyngula:High-pec, RNA in situ); (Pharyngula:Prim-15, RNA in situ); 2 more
- gpx8: (Hatching:Long-pec, RNA in situ); (Pharyngula:High-pec, RNA in situ)
- grwd1: (Pharyngula:Prim-15, RNA in situ); (Pharyngula:Prim-25, RNA in situ); 2 more
- gsc: (Hatching:Pec-fin, RNA in situ); (Pharyngula:Prim-15, RNA in situ); 7 more
- gsna: (Larval:Protruding-mouth, RNA in situ)
- gstm.1: (Pharyngula:High-pec, RNA in situ); (Pharyngula:Prim-15, RNA in situ); 5 more
- gtsf1: (Segmentation:20-25 somites, RNA in situ); (Hatching:Long-pec, RNA in situ); 5 more
- hdlbpa: (Pharyngula:High-pec, RNA in situ); (Pharyngula:Prim-15, RNA in situ); 2 more
- hells: (Pharyngula:Prim-25, RNA in situ); (Pharyngula:Prim-15, RNA in situ)
- hes1: (Pharyngula:Prim-25, RNA in situ); (Pharyngula:Prim-15, RNA in situ); 5 more
- hgd: (Pharyngula:High-pec, RNA in situ); (Larval:Day 5, RNA in situ); 1 more
- hhip: (Pharyngula:High-pec, RNA in situ) PMID:16121254
- hif1ab: (Hatching:Pec-fin, RNA in situ) PMID:16997637
- higd1a: (Hatching:Long-pec, RNA in situ); (Pharyngula:Prim-15, RNA in situ); 2 more
- hjurp: (Pharyngula:Prim-15, RNA in situ); (Hatching:Long-pec, RNA in situ); 2 more
- hm13: (Pharyngula:Prim-15, RNA in situ); (Pharyngula:High-pec, RNA in situ); 2 more
- hmgb1b: (Pharyngula:Prim-25, RNA in situ); (Hatching:Long-pec, RNA in situ)
- hnrnpaba: (Hatching:Long-pec, RNA in situ); (Larval:Day 5, RNA in situ); 1 more
- homeza: (Pharyngula:Prim-25, RNA in situ); (Segmentation:20-25 somites, RNA in situ); 3 more
- hoxa2b (homeobox A2b): (Pharyngula:Prim-5, RNA in situ) PMID:15944192
- hoxa3a: (Pharyngula:Prim-5, RNA in situ); (Hatching:Long-pec, RNA in situ) PMID:15581882; 6 more
- hoxa4a: (Pharyngula:Prim-15, RNA in situ); (Segmentation:26+ somites, RNA in situ); 3 more
- hoxb1b: (Pharyngula:Prim-15, RNA in situ); (Pharyngula:Prim-25, RNA in situ); 3 more
- hoxb8a: (Pharyngula:High-pec, RNA in situ); (Hatching:Long-pec, RNA in situ); 2 more
- hsd3b7: (Pharyngula:High-pec, RNA in situ); (Larval:Day 5, RNA in situ); 1 more
- hsp90aa1.2: (Pharyngula:Prim-25, RNA in situ); (Pharyngula:Prim-15, RNA in situ)
- hspa12b: (Pharyngula:Prim-25, RNA in situ) PMID:16968741
- hspa5 (heat shock protein family A (Hsp70) member 5): (Pharyngula:Prim-25, RNA in situ); (Hatching:Long-pec, RNA in situ); 2 more
- hspa9: (Pharyngula:Prim-25, RNA in situ); (Hatching:Long-pec, RNA in situ); 2 more
- hspb1: (Pharyngula:Prim-15, RNA in situ); (Pharyngula:High-pec, RNA in situ); 2 more
- hspd1: (Segmentation:26+ somites, RNA in situ); (Segmentation:20-25 somites, RNA in situ); 3 more
- hspe1: (Pharyngula:Prim-15, RNA in situ); (Pharyngula:Prim-25, RNA in situ)
- hyou1: (Pharyngula:High-pec, RNA in situ); (Hatching:Long-pec, RNA in situ)
- id1: (Larval:Protruding-mouth, RNA in situ); (Hatching:Long-pec, RNA in situ); 4 more
- id2a: (Hatching:Long-pec, RNA in situ); (Segmentation:26+ somites, RNA in situ); 5 more
- id3: (Pharyngula:Prim-25, RNA in situ); (Pharyngula:Prim-15, RNA in situ); 2 more
- id:ibd3148: (Pharyngula:Prim-5, RNA in situ)
- id:ibd5084: (Pharyngula:Prim-5, RNA in situ)
- id:ibd5104: (Pharyngula:Prim-5, RNA in situ)
- id:ibd5122: (Pharyngula:Prim-5, RNA in situ)
- ifrd2: (Segmentation:26+ somites, RNA in situ); (Pharyngula:Prim-5, RNA in situ); 3 more
- igfbp3: (Pharyngula:Prim-5, RNA in situ) PMID:15550380; (Hatching:Long-pec, RNA in situ); 3 more
- ihha: (Larval:Day 6, RNA in situ) PMID:16292774
- ik: (Larval:Protruding-mouth, RNA in situ)
- il17rd: (Segmentation:26+ somites, RNA in situ); (Pharyngula:High-pec, RNA in situ); 5 more
- im:5546437: (Hatching:Long-pec, RNA in situ); (Pharyngula:Prim-15, RNA in situ); 2 more
- im:6901619: (Pharyngula:Prim-15, RNA in situ); (Pharyngula:Prim-25, RNA in situ)
- im:7136316 (im:7136316): (Segmentation:26+ somites, RNA in situ); (Pharyngula:Prim-15, RNA in situ); 5 more
- im:7138733 (im:7138733): (Hatching:Long-pec, RNA in situ); (Pharyngula:High-pec, RNA in situ)
- im:7145019: (Pharyngula:Prim-5, RNA in situ); (Pharyngula:Prim-25, RNA in situ); 5 more
- im:7145949: (Pharyngula:Prim-25, RNA in situ); (Hatching:Long-pec, RNA in situ); 2 more
- im:7149055: (Hatching:Long-pec, RNA in situ); (Pharyngula:High-pec, RNA in situ)
- im:7151033 (im:7151033): (Hatching:Long-pec, RNA in situ); (Pharyngula:High-pec, RNA in situ)
- im:7151244: (Segmentation:14-19 somites, RNA in situ)
- im:7155004: (Pharyngula:Prim-25, RNA in situ); (Pharyngula:High-pec, RNA in situ); 2 more
- im:7155668: (Hatching:Long-pec, RNA in situ); (Pharyngula:Prim-25, RNA in situ); 2 more
- inka1a: (Hatching:Long-pec, RNA in situ); (Pharyngula:Prim-15, RNA in situ); 2 more
- ipo5: (Hatching:Long-pec, RNA in situ); (Segmentation:20-25 somites, RNA in situ); 5 more
- irf2bp2b: (Segmentation:26+ somites, RNA in situ); (Pharyngula:Prim-15, RNA in situ); 3 more
- irf6: (Larval:Protruding-mouth, RNA in situ) PMID:15939375; (Larval:Day 5, RNA in situ) PMID:15939375; 1 more
- irx5b: (Pharyngula:Prim-5, RNA in situ) PMID:16217788
- irx7: (Hatching:Long-pec, RNA in situ); (Pharyngula:Prim-25, RNA in situ); 5 more
- itga3b: (Pharyngula:High-pec, RNA in situ); (Hatching:Long-pec, RNA in situ); 2 more
- itga5: (Pharyngula:Prim-25, RNA in situ); (Pharyngula:High-pec, RNA in situ); 5 more
- itga9: (Hatching:Long-pec, RNA in situ); (Pharyngula:High-pec, RNA in situ); 2 more
- itgb1b: (Pharyngula:Prim-15, RNA in situ); (Pharyngula:High-pec, RNA in situ); 2 more
- jag1a: (Larval:Protruding-mouth, RNA in situ) PMID:15509774
- jag1b: (Larval:Protruding-mouth, RNA in situ) PMID:15509774
- jag2b: (Larval:Protruding-mouth, RNA in situ) PMID:15509774
- jpt2: (Pharyngula:Prim-15, RNA in situ); (Hatching:Long-pec, RNA in situ); 2 more
- jupa: (Pharyngula:Prim-25, RNA in situ); (Larval:Day 5, RNA in situ); 3 more
- kars1: (Segmentation:20-25 somites, RNA in situ); (Segmentation:26+ somites, RNA in situ); 3 more
- kdelr2a: (Hatching:Long-pec, RNA in situ); (Pharyngula:Prim-15, RNA in situ); 2 more
- kdelr2b: (Pharyngula:Prim-15, RNA in situ); (Pharyngula:Prim-25, RNA in situ)
- kdelr3: (Pharyngula:Prim-25, RNA in situ); (Hatching:Long-pec, RNA in situ); 2 more
- kdm5bb: (Pharyngula:Prim-25, RNA in situ); (Pharyngula:Prim-15, RNA in situ)
- khdrbs1a: (Larval:Protruding-mouth, RNA in situ); (Hatching:Long-pec, RNA in situ); 3 more
- khdrbs1b: (Pharyngula:Prim-25, RNA in situ); (Pharyngula:High-pec, RNA in situ); 1 more
- kif20bb: (Pharyngula:Prim-25, RNA in situ); (Pharyngula:Prim-15, RNA in situ)
- krt15: (Pharyngula:High-pec, RNA in situ); (Hatching:Long-pec, RNA in situ); 1 more
- krt18a.1: (Pharyngula:Prim-25, RNA in situ); (Segmentation:20-25 somites, RNA in situ); 5 more
- krt4: (Larval:Day 5, RNA in situ)
- krt8: (Pharyngula:High-pec, RNA in situ); (Hatching:Long-pec, RNA in situ)
- lama5: (Segmentation:26+ somites, RNA in situ); (Segmentation:20-25 somites, RNA in situ); 1 more
- lamb1a: (Segmentation:20-25 somites, RNA in situ); (Pharyngula:Prim-5, RNA in situ); 1 more
- lap3: (Pharyngula:High-pec, RNA in situ); (Pharyngula:Prim-15, RNA in situ); 2 more
- lars1b: (Hatching:Long-pec, RNA in situ); (Pharyngula:High-pec, RNA in situ); 2 more
- lbr: (Hatching:Long-pec, RNA in situ); (Pharyngula:Prim-15, RNA in situ); 2 more
- lfng: (Pharyngula:Prim-25, RNA in situ); (Segmentation:20-25 somites, RNA in situ); 3 more
- lhx8a (LIM homeobox 8a): (Segmentation:26+ somites, RNA in situ); (Pharyngula:Prim-15, RNA in situ); 5 more
- limk1a: (Hatching:Long-pec, RNA in situ) PMID:17300993; (Larval:Day 4, RNA in situ) PMID:17300993
- limk2: (Hatching:Long-pec, RNA in situ) PMID:17300993; (Larval:Day 4, RNA in situ) PMID:17300993
- lin28ab: (Pharyngula:High-pec, RNA in situ); (Pharyngula:Prim-15, RNA in situ); 2 more
- lman1: (Pharyngula:High-pec, RNA in situ); (Hatching:Long-pec, RNA in situ)
- lnx2b: (Pharyngula:Prim-5, RNA in situ)
- lpp: (Pharyngula:High-pec, RNA in situ); (Hatching:Long-pec, RNA in situ)
- lrig1 (leucine-rich repeats and immunoglobulin-like domains 1): (Hatching:Long-pec, RNA in situ); (Pharyngula:High-pec, RNA in situ)
- lrpprc: (Pharyngula:Prim-25, RNA in situ); (Pharyngula:Prim-15, RNA in situ)
- lrrc17: (Pharyngula:High-pec, RNA in situ); (Pharyngula:Prim-15, RNA in situ); 2 more
- lrrc59: (Hatching:Long-pec, RNA in situ); (Pharyngula:High-pec, RNA in situ)
- mab21l1: (Hatching:Long-pec, RNA in situ); (Pharyngula:Prim-15, RNA in situ); 2 more
- mad2l1: (Hatching:Long-pec, RNA in situ); (Pharyngula:High-pec, RNA in situ); 2 more
- map3k4: (Pharyngula:Prim-25, RNA in situ); (Pharyngula:Prim-15, RNA in situ); 2 more
- mapk1: (Pharyngula:High-pec, RNA in situ); (Hatching:Long-pec, RNA in situ) PMID:16774848; 1 more
- mapk14a: (Pharyngula:High-pec, RNA in situ) PMID:16774848
- mapk4: (Hatching:Long-pec, RNA in situ) PMID:16774848
- mapk7: (Pharyngula:Prim-5, RNA in situ) PMID:16774848
- marveld1: (Pharyngula:Prim-5, RNA in situ); (Segmentation:26+ somites, RNA in situ); 3 more
- matn4: (Larval:Day 5, RNA in situ)
- mbd3a: (Larval:Day 5, RNA in situ)
- mcm4: (Pharyngula:Prim-15, RNA in situ); (Hatching:Long-pec, RNA in situ); 2 more
- mcmbp: (Pharyngula:High-pec, RNA in situ); (Hatching:Long-pec, RNA in situ); 2 more
- mecom: (Segmentation:20-25 somites, RNA in situ) PMID:16574097; (Hatching:Long-pec, RNA in situ) PMID:18231586; 2 more
- mef2ca: (Pharyngula:Prim-5, RNA in situ)
- meis1a: (Pharyngula:High-pec, RNA in situ); (Pharyngula:Prim-25, RNA in situ); 5 more
- metrnla: (Hatching:Long-pec, RNA in situ); (Pharyngula:Prim-25, RNA in situ); 5 more
- mgme1: (Pharyngula:High-pec, RNA in situ); (Hatching:Long-pec, RNA in situ)
- mgp: (Larval:Days 7-13, RNA in situ) PMID:16458082
- mibp: (Pharyngula:High-pec, RNA in situ); (Hatching:Long-pec, RNA in situ)
- mibp2: (Pharyngula:Prim-15, RNA in situ); (Pharyngula:Prim-25, RNA in situ); 2 more
- mki67: (Segmentation:26+ somites, RNA in situ); (Pharyngula:Prim-5, RNA in situ); 3 more
- mllt3: (Pharyngula:High-pec, RNA in situ); (Hatching:Long-pec, RNA in situ)
- mmp14a: (Hatching:Long-pec, RNA in situ); (Pharyngula:Prim-5, RNA in situ); 5 more
- mpped2: (Pharyngula:Prim-15, RNA in situ); (Pharyngula:Prim-25, RNA in situ)
- mpzl2b: (Pharyngula:Prim-25, RNA in situ); (Pharyngula:Prim-15, RNA in situ); 2 more
- mre11a: (Segmentation:20-25 somites, RNA in situ); (Segmentation:26+ somites, RNA in situ); 3 more
- mrps35: (Hatching:Long-pec, RNA in situ); (Pharyngula:Prim-15, RNA in situ); 2 more
- mrrf: (Pharyngula:Prim-25, RNA in situ); (Pharyngula:High-pec, RNA in situ); 5 more
- msh2: (Pharyngula:Prim-15, RNA in situ); (Pharyngula:Prim-25, RNA in situ); 2 more
- msh6: (Segmentation:26+ somites, RNA in situ); (Hatching:Long-pec, RNA in situ); 5 more
- msrb1a: (Pharyngula:Prim-15, RNA in situ); (Hatching:Long-pec, RNA in situ); 2 more
- msx1a: (Segmentation:20-25 somites, RNA in situ); (Pharyngula:Prim-5, RNA in situ); 5 more
- mt-atp8: (Pharyngula:Prim-15, RNA in situ); (Pharyngula:Prim-25, RNA in situ)
- mtfr2: (Pharyngula:Prim-15, RNA in situ); (Pharyngula:Prim-25, RNA in situ); 2 more

Identifier: ZFA:0000095
Synonyms: branchial arch skeleton; gill arches 1-5 skeleton
Parent terms: is a anatomical entity; is a anatomical cluster; part of splanchnocranium; part of pharyngeal arch 3-7
Child terms with annotated genes: basibranchial (8); gill raker (8); ceratobranchial bone (56); pharyngeal arch 3 skeleton (15); pharyngeal arch 7 skeleton (52); pharyngeal arch 6 skeleton (7); pharyngeal arch 4 skeleton (12); pharyngeal arch 5 skeleton (11); ceratobranchial cartilage (39); hypobranchial cartilage (7); epibranchial cartilage (3)
